ZNF823 (zinc finger protein 823)
Homo sapiens, ChEA3, Enrichr query co-occurrence library

Content: the 300 genes that most often appear with the factor in gene lists submitted for enrichment analysis

Co-occurring genes (299):
EGR1, TXNIP, DDIT4, NCOA3, SERPINB8, BHLHE40, ID2, HOOK2, FOS, ZNF627, GADD45B, ZNF443, ID3, LRIG1, FEM1C, ATF3, ID1, KLF4, DUSP5, ZNF700, MAFB, SMIM29, GDF15, DUSP12, IER5L,
RGS2, HMOX1, ZNF441, JUN, ITM2C, SGK1, NFKBIZ, PRKCSH, HOOK1, RHOB, CCN2, EFNA2, EFNA1, EFNB2, AURKB, TUBB2A, LONP1, CTDSP2, TOP2A, PXDN, ADM, NRIP1, IER5, THBS1, HSPA1A,
CXCL8, OSER1, GADD45A, B3GNT2, CYP1B1, ARHGAP42, ARRDC3, IER3, TNFRSF21, MLF2, NEURL1, SDC4, VSIG2, CITED2, YPEL2, LCOR, ZNF44, ATP1B1, MXD1, SMAD7, IFI6, ZNF564, BTG2, PPP1R15A, CELSR1,
KLHL24, INSIG1, TNFAIP3, MYB, CDKN1A, JUNB, PDK4, RHOU, BAMBI, PMAIP1, CEMIP2, PRNP, DHRS3, ELF3, FZD9, ARID5B, TOB1, CHEK2, JUP, ZNF91, SOCS2, ARL4C, E2F2, TIPARP, IFITM1,
FANCA, KLF2, SLC38A1, CCL2, MAP3K1, SLC7A5, BTG1, TSPAN13, ABCB1, TPM1, SERPINE2, RNF144A, MAP3K8, HHAT, ERRFI1, CCNG2, DLEC1, ETS1, DDIT3, PRAG1, NR4A2, PKN1, LDLR, BCL11A, NAMPT,
ZNF440, MT1X, SGK3, SERTAD1, BIRC3, MYC, ZNF367, CXCL10, ZFP36, MEIS1, PGF, COLEC11, SEMA3C, H1-0, ZNF184, ZNF799, CXCR4, HECA, PIGU, DNAJB1, AKAP12, ENC1, PLK2, AHNAK, EPRS1,
CHAC1, NFIA, TGFBR3, MGLL, ZFHX3, SESN1, DUSP6, SPRY2, CPA4, CCNE2, GNPDA1, SLC16A6, NFKBIA, HMGCS1, ZNF14, ZNF92, ZNF439, BCAR3, UGCG, BAG3, PIK3R1, PDPK1, HMGB2, LGALS1, HSPA1B,
CENPE, ARRDC4, GSTA4, TP53INP1, EPHA2, FHL2, H2BC21, MN1, GATD3, HBEGF, ISG20, CD44, DUSP10, MXD4, CADPS2, TNS3, IRF1, H2BC5, CGN, NFE2L3, FOSB, POLR1G, DPYSL2, SOX9, DSP,
FRAT2, PTGS2, PAG1, CSRNP1, CKS2, CREBRF, CAMK2N1, SLC2A3, SOX4, LMNB1, ZNF57, CA2, ARHGAP32, MYLIP, NDRG1, CEBPD, FOSL1, SLC16A14, MELTF, MEST, KBTBD8, TMEM158, SACS, TSC22D1, ZNF703,
ZNF600, SLC25A21, DHCR24, ADRB2, IMPA2, ZNF254, PLPPR3, RAB11FIP1, PAQR8, UBE2T, MT2A, PHLDA1, PRPF38B, SOAT2, ETS2, FKBP5, ZFP36L2, TRAF4, SOCS3, MCM3, MRTFA, XK, E2F7, IGFBP3, FZD2,
PLAU, EGR3, KIF11, ZNF763, SACK1D, ZBTB10, PCDHB16, MRPS7, METRNL, H2AC6, TP53INP2, VLDLR, PTP4A3, TRIB3, TRAF3, NUCB2, IER2, SIPA1L2, TENT5A, STC2, IFIT1, IFIT3, PMEPA1, DDR2, STAT4,
GPAT3, SMAD3, MYO5C, SERTAD2, ZSWIM6, FOXC1, KLF5, TRIB1, RSRP1, ATOSA, NIBAN1, VIM, SMOX, HSPH1, MEX3B, KRT19, KLF10, BCL6, ZNF442, CXXC5, RND3, ABCA1, MARCKSL1, CDKN3
